GO term: protein localization to plasma membrane
Species: Sus scrofa
Database: Gene Ontology annotations
Description: A process in which a protein is transported to, or maintained in, a specific location in the plasma membrane.
Identifier: GO:0072659
Parent terms: is a protein localization to membrane; is a protein localization to cell periphery
Child terms with annotated genes: Golgi to plasma membrane protein transport (20); maintenance of protein location in plasma membrane (2); endosome to plasma membrane protein transport (7)
Aspect: biological process
Evidence codes: IBA biological aspect of ancestor; IEA electronic annotation; ISS sequence or structural similarity

Genes annotated directly (3):
- KCNB1 (potassium voltage-gated channel subfamily B member 1): involved in, ISS
- RAB11A (RAB11A, member RAS oncogene family): involved in, ISS; IEA
- ZFYVE27 (zinc finger FYVE-type containing 27): involved in, IEA; IBA

Genes annotated directly: involved in, IBA (18):
- A0A5G2R2A0
- EHD1 (EH domain containing 1)
- EHD3 (EH domain containing 3)
- EHD4 (EH domain containing 4)
- FYB1 (FYN binding protein 1)
- FYB2 (FYN binding protein 2)
- HYCC2 (hyccin PI4KA lipid kinase complex subunit 2)
- MRAP (melanocortin 2 receptor accessory protein)
- PALS1 (protein associated with LIN7 1, MAGUK p55 family member)
- PDZK1 (PDZ domain containing 1)
- PRAM1 (PML-RARA regulated adaptor molecule 1)
- PRKCI (protein kinase C iota)
- PRKCZ (protein kinase C zeta)
- PRPH2 (peripherin 2)
- TTC7A (tetratricopeptide repeat domain 7A)
- TTC7B (tetratricopeptide repeat domain 7B)
- WDR72 (WD repeat domain 72)
- ZDHHC23 (zinc finger DHHC-type palmitoyltransferase 23)

Genes annotated directly: involved in, IEA (48):
ABCA12 ANK2 ANK3 AP3B1 ARF6 ATP1B1 BAG4 CD81 CDH1 CRB3 DUOXA1 DUOXA2 EMP2 EPHA2 EXOC5 EZR F11R GAK GAS6 GPR158 JUP KAT2A KCNIP3 LOC102164641 LRP6
MESD NKD2 PIGW PIP5K1A PKP3 PPIL2 PRKAA1 RAB13 RAMP1 RAP1A SCN3B STXBP1 TMED2 TMEM88 TNF TNFRSF1A TRARG1 TSPAN15 TSPAN5 WNK3 ZDHHC2 ZDHHC22 ZDHHC5

Genes annotated directly: involved in, IBA; IEA (17):
RAMP2, FLOT1, TSPAN33, EFR3B, ZDHHC3, EHD2, PACS1, RAMP3, SPTBN1, ZDHHC7, FLOT2, EFR3A, PACS2, ANK1, TESC, HYCC1, PKP2

Further genes annotated to more specific terms (24):
CCDC88A GGA2 PREPL ARFRP1 VAMP7 RAB11FIP3 KRT18 RAB34 GOLGA7 ERBIN NSF GOLGA4 VAMP5 BLZF1 GGA3 SCRIB PHAF1 RAB26 GRIP2 OPTN NSG1 SYS1 VPS35 GOLPH3L
